microRNA set: lamellipodium membrane (GO:0031258)
Species: Mus musculus
Database: miEAA, GO Annotations indirect mature

microRNAs (45):
- mmu-let-7a-5p
- mmu-let-7b-5p
- mmu-let-7c-5p
- mmu-let-7d-5p
- mmu-let-7e-5p
- mmu-let-7f-5p
- mmu-let-7g-5p
- mmu-let-7i-5p
- mmu-miR-1190
- mmu-miR-1194
- mmu-miR-128-3p
- mmu-miR-148a-3p
- mmu-miR-148b-3p
- mmu-miR-149-5p
- mmu-miR-152-3p
- mmu-miR-15a-5p
- mmu-miR-15b-5p
- mmu-miR-16-5p
- mmu-miR-181a-5p
- mmu-miR-1894-5p
- mmu-miR-1906
- mmu-miR-1907
- mmu-miR-195a-5p
- mmu-miR-1960
- mmu-miR-1961
- mmu-miR-1968-5p
- mmu-miR-202-3p
- mmu-miR-214-3p
- mmu-miR-223-3p
- mmu-miR-301b-3p
- mmu-miR-30e-5p
- mmu-miR-322-5p
- mmu-miR-324-3p
- mmu-miR-329-3p
- mmu-miR-362-3p
- mmu-miR-425-5p
- mmu-miR-494-3p
- mmu-miR-497a-5p
- mmu-miR-539-5p
- mmu-miR-677-5p
- mmu-miR-706
- mmu-miR-761
- mmu-miR-7b-5p
- mmu-miR-883a-5p
- mmu-miR-98-5p
